Organism: Homo sapiens
Source: Enrichr library Rare Diseases GeneRIF ARCHS4 Predictions
Set type: genes associated with a disease
Resource: https://www.ncbi.nlm.nih.gov/gene/about-generif

Genes (200):
ABCA7 ABTB1 ACAP1 ADAM8 ADCY7 ADGRE5 AKNA ALOX5 AP5B1 APBB1IP APOBR ARAP1 ARHGAP25 ARHGAP27 ARHGAP30 ARHGAP4 ARHGAP45 ARHGAP9 ARHGEF1 ARHGEF18 ARHGEF2 ARRB2 ATG16L2 ATP2A3 BLK
CARD11 CARMIL2 CCDC69 CCDC88B CCDC88C CD37 CD48 CD53 CD79A CDC42SE1 CFP CIITA CORO1A CORO7 CRTC2 CSF2RB CSK CTDSP1 CTSS CYBA CYBC1 CYTH1 CYTH4 DBNL DEF6
DENND1C DENND4B DNM2 DOCK2 DOCK8 DOK3 DPEP2 EFHD2 EHBP1L1 ELF4 EML3 EVI2B FAM53B FBRS FCMR FERMT3 FGD2 FGD3 FGR FMNL1 FNBP1 GAK GMIP GNAI2 GPSM3
GRK2 GRK6 HCK HCLS1 HLA-A HLA-B HLA-C HLA-DMB HLA-DRB1 HLA-E ICAM3 IKZF1 IL10RA IL16 IL17RA IL4R INPP5D IRF1 IRF5 ITGAX KCNAB2 KDM2A KLF13 LAPTM5 LCP1
LGALS9 LILRB3 LIMD2 LRCH4 LRRC25 LSP1 LYN MAN2B1 MAP4K1 MGAT1 MOB3A MPEG1 MYO1F MYO1G MYO9B NADK NBEAL2 NCF1 NCF1B NCF1C NCF2 NCF4 NCKAP1L NFAM1 NLRC5
NOD2 NRROS OGFR PACS1 PARP10 PARVG PIK3AP1 PIK3CD PIK3R5 PLCB2 PLEKHO2 PPM1M PPP1R18 PPP1R9B PPP6R1 PREX1 PRKCD PRMT2IP PSD4 PSTPIP1 PTAFR PTK2B PTPN6 PTPRC RAC2
RAPGEF1 RASAL3 RASGRP2 RASSF5 RCSD1 RELT RGS14 RHOG RIN3 RNF166 RPS6KA1 RUNX3 SASH3 SBNO2 SELPLG SH3BP1 SHKBP1 SIPA1 SLC12A9 SMAP2 SPI1 STAT5B STAT6 STXBP2 SUN2
SYK TAGAP TAP1 TBC1D10C TCIRG1 TEP1 TFEB TGFB1 THEMIS2 TMC6 TMC8 TNFRSF14 TNFRSF1B TRAPPC14 TYK2 UBA7 UNC13D UNC93B1 VASP VSIR WAS WDFY4 WIPF1 XPO6 ZDHHC18

Gene set: Primary agammaglobulinemia
